Mustelus antarcticus: curated Gene Ontology annotations
Source: UniProt-GOA
Evidence codes: ISS sequence or structural similarity

removal of superoxide radicals (biological process, GO:0019430)
- mb (Myoglobin): involved in, ISS

nitrite reductase activity (molecular function, GO:0098809)
- mb: enables, ISS

oxygen carrier activity (molecular function, GO:0005344)
- mb: enables, ISS

peroxidase activity (molecular function, GO:0004601)
- mb: enables, ISS

sarcoplasm (cellular component, GO:0016528)
- mb: located in, ISS
